Organism: Drosophila melanogaster
Source: FlyBase gene groups

Arylalkylamine n-acetyltransferases (AANAT) (8):
AANATL6, AgmNAT, AANATL2, AANATL7, speck, AANATL5, AANATL3, AANATL4

N-terminal acetyltransferase catalytic subunits (NAT) (11):
- CG31730 (uncharacterized protein)
- Mnat9 (microtubule-associated Nat9)
- Naa20A (N(alpha)-acetyltransferase 20 A)
- Naa20B (N(alpha)-acetyltransferase 20 B)
- Naa30A (N(alpha)-acetyltransferase 30 A)
- Naa30B (N(alpha)-acetyltransferase 30 B)
- Naa40 (N(alpha)-acetyltransferase 40)
- Naa60 (N(alpha)-acetyltransferase 60)
- Naa80 (N(alpha)-acetyltransferase 80)
- san (separation anxiety)
- vnc (variable nurse cells)

Unclassified n-acetyltransferases (NACTT-U) (9):
CG17375, CG18542, CG31248, CG31493, CG32939, CG4210, Gnpnat, Hgsnat, l(1)G0020

Protein-lysine acetyltransferases (KAT) (17):
Atac2 Atat CG1894 chm eco Elp3 enok Gcn5 Hat1 lky mof Naa40 Naa60 nej Taf1 TfIIB Tip60

Gene group: N-acetyltransferases (NACTT)
Identifier: FBgg0001628
Parent terms: subgroup of Acetyltransferases (ACTT)
Child terms with annotated genes: Arylalkylamine n-acetyltransferases (AANAT) (8); N-terminal acetyltransferase catalytic subunits (NAT) (11); Unclassified n-acetyltransferases (NACTT-U) (9); Protein-lysine acetyltransferases (KAT) (17)
